C2-set domain containing
Homo sapiens, HGNC gene groups

C2-set domains, which are Ig-like domains resembling the antibody constant domain. C2-set domains are found primarily in the mammalian T-cell surface antigens CD2 (Cluster of Differentiation 2), CD4 and CD80, as well as in vascular (VCAM) and intercellular (ICAM) cell adhesion molecules.

Identifier: HGNC group 592
Parent terms: subgroup of Immunoglobulin superfamily domain containing

Members (40):
KIRREL1, SIGLEC10, CADM2, SIGLEC16, KIRREL2, NECTIN3, CD4, BTN3A1, CD200R1L, SIGLEC1, MCAM, TMEM25, BCAM, SIGLEC12, CADM3, AGER, VCAM1, NECTIN1, CADM4, CD200R1, NPHS1, SIGLEC11, CADM1, BTN2A1, NECTIN2,
BTN1A1, CD80, ALCAM, MAG, PVR, ICOSLG, CD276, BTNL2, CD2, KIRREL3, CD22, BTN2A2, CD274, NECTIN4, CRTAM
